# Plasma membrane region

Organism: Homo sapiens
Source: Enrichr library Jensen COMPARTMENTS
Set type: proteins located in a subcellular compartment
Resource: http://compartments.jensenlab.org/

Genes (912):
TIRAP P2RX1 OPN1LW CHRNA6 CLTRN CPO FAP ARF4 NOS1 ENPEP UPK2 WLS HOMER3 NOTCH1 SLC17A3 SLC3A1 SYNPO HEPH MAGEE1 CNTNAP4 LCT P2RY4 PSD3 MACF1 SLC10A2
CBLIF MAP7 SLC11A2 SYP GPI KL RDX EFNA5 DLG3 HHIP SLC7A7 GRID2 CAVIN3 SLC6A3 DLL1 CLDN4 GAD2 NECTIN3 ITGA3 CA2 GNAT1 ATP6V0D1 TTYH1 GABRG2 NOD2
ARHGAP32 FOLR1 GRIK2 LHFPL5 BBS9 TGFBR2 CLSTN3 STX2 KCNH1 CA11 NF2 MYO1A GPER1 STK39 FSCN1 SLCO1B3 ACY3 TCTN3 TMEM114 C1QTNF5 DDR2 PDE4D KCNB1 GRIN3B SLC75A1
EHD2 CPEB3 SEMA4F ABCC4 NSMF IGSF9B OTOA GRK4 ITGAV GRIK3 NUMB CADM1 RIMS2 KCNJ11 SPRY2 SLC22A9 KCNK1 ATP6V1E1 NME1 THY1 HYAL2 GRM2 ANK1 C2CD5 CHRNB2
ARHGEF2 EPS8L1 SLC4A5 ARHGEF4 SLC10A1 GRIN2A B4GALT1 CHRM2 RAB35 GJB6 HPCA MEGF11 TACR3 ANXA1 GABBR2 GLRA3 KIF17 AKAP9 GABRD DUOX2 OLFM2 UNC5A HTR3B KCNA1 KCNC1
CAV3 CYP4F12 STXBP3 NLGN1 GRID2IP PLB1 TFRC CORO1C SLC39A4 EGFR SLC26A5 PTK2 GPIHBP1 DDN VASP LZTS1 CHRNA9 MFRP PLEKHA1 SLC5A12 FASLG GLRA4 NCKAP1 LRRTM1 GLRB
HTR2A SPATA13 ITGA8 SLC2A5 SRCIN1 CHRNB1 HPGD GABRB1 VANGL2 CDH15 MYOF C3W5P5 SI CAVIN2 JAK2 SLC22A11 GRM4 SLC4A11 SYNE2 SCN5A PCDHB8 KCNJ4 PACSIN2 NHERF2 PDZK1
TLR9 CLSTN1 ARL6 ARF1 IL1RAPL1 GRIN3A OTOG RIMS4 CFTR PIP5K1A SPRED1 DPP4 ENPP1 UPK1A MAPK1 AKAP6 DPEP1 MEGF10 FLRT3 MYO7A LRRC4C RDH12 SLC26A4 GRK7 EPB41L3
PODXL ZNRF2 CHRNA10 LRRK2 CHRNA5 C5AR1 ATP7A KISS1 RIGI STC1 RGS9 PKD2 CLDN7 NHS CHRM3 RAPGEF6 DSP THBD SHISA9 ABCB1 RAB25 SIPA1L1 ABCA7 SCNN1A BBS1
SLC5A6 BST2 CYS1 ABI1 PDE2A KCND2 TIAM1 TMUB1 GRIA1 DLG2 CIB1 AQP9 CHRNB3 ANKS1B SEPTIN2 ARHGEF18 ABCC1 GRIK4 GRM6 GNAS LRRC4 SLCO4C1 SLC34A2 SLC6A18 CTNNA2
SLC22A7 SPRY4 ARC GJA1 ABCG8 SLC12A1 SLC23A1 EXOC1 SNAP25 ADRB2 ATP6V1A TRPV4 S100G AMOTL1 SLC12A3 ADGRL1 FN1 CNTNAP2 CRYAB ABCB4 TESC OPN1MW2 RAB17 NOX4 PRR7
TAS2R46 ARPC1A SLC3A2 BMPR2 RHBG IQSEC3 PCDH8 PIEZO1 OPN1SW RAPSN DLC1 NAIP DRD2 P2RY1 GPR161 ZC4H2 TEK CLDN5 SLC16A10 HOMER2 CNGB1 F2R NAALADL1 GABRA3 SLC27A4
CAV2 NPTN SCIMP KCNE1 RAC1 CEACAM5 SLC5A1 CDC50A SLC67A1 JAG1 PACSIN1 PTGIS ATP2B1 SRPX2 PLVAP ITGA6 PRKCG CDH2 TJP1 SLC22A5 PRKAR1A TMEM235 LRP8 CDK5 SLC60A2
GAP43 KCNK2 DLG4 DRD1 PLEK ERBB2 IL6R UPK3A LCP2 NECTIN1 SNAP29 GNAT3 MUC13 SHANK3 SLC4A1 SLC2A2 MAP4K2 DRAM2 CNIH3 WWC1 FZD3 KCTD8 ATP6V0D2 HTR3A DSG2
SLC1A1 LIPE GUCA1A PRKACA PIP NLGN4X GRIN2B STX4 SLC39A6 SLC7A9 GABRR3 LIN7A DSTYK FMR1 GRK1 PDLIM5 CDH17 SLC4A7 RASGRP2 SPTBN5 SIGMAR1 IL31RA RIPOR2 UPK1B INPP5K
ADAM17 ATP12A KSR1 DSG1 RAPGEF2 ATP1A1 DNM2 LRRTM3 CASK CPEB1 ATP6V0A4 P2RX2 RPS3 AQP3 SLC22A6 AP2A1 TCIRG1 F5H8K0 MUC17 CYBA GUCY2F SLC23A2 KCNJ10 ARPC2 ITGA9
SLC12A2 SLC40A1 NKD2 KCTD16 ADCYAP1R1 AQP5 USH2A CRB1 ITGB1 CAMK2A ABCG5 SLC9A3 SLC7A6 SLC26A9 HMOX1 TRPV5 SLC4A2 LRRTM4 LZTS3 AJAP1 CEACAM1 SLC14A2 CHRM4 LRRTM2 LPO
SLC22A12 GNA12 SNPH MPDZ PDZD11 CA4 CHRNB4 BBS4 ATP1B3 TCTN2 UNC13A SLC22A13 NRXN1 GRIK1 MTMR2 PKD1L1 PICK1 MARVELD2 SEMA4C PSEN2 DST PLEK2 CHRNE BCR NEURL1
MYO6 PRKG2 PDGFB GABRA2 SRGAP2 PKD2L1 KCNA2 OSMR NCS1 FGR CD1D TRPV1 SLC9A4 NRG1 PROM2 CHRM1 RAB27A ADORA1 CPE AKAP7 ABCA4 NHERF1 EEF1A1 ABCC6 ITGB3
GUCA1C OTOF AMOTL2 ATP1B1 SHROOM2 GABARAPL1 GUCA1B ANXA2 DLGAP2 MLC1 CAMK2N1 PI4K2A SCRIB GABRA6 SLC9A1 OSCP1 CHRND MYO1C SLC19A1 FERMT1 ERBB3 PRKAR2A STRN NETO1 SLC41A1
RP2 KIF18A SLC6A14 ERC2 PLET1 NAPEPLD GRIN2C EPB41L5 FZD6 SLC7A8 CHRNA7 DLGAP1 SLC39A5 FAIM2 CDH13 SLC4A4 GRIK5 CUBN PTH1R DRP2 CFL1 MYO10 VAMP3 SLC26A7 DTNBP1
SLC34A1 SIPA1L3 CLDN6 TAMALIN KCNQ4 CLSTN2 TBC1D10C MAL SRC PDE9A CNGA4 GRIN2D HPN CPEB4 EPCAM AQP2 UNC13C GABRQ CNNM4 APC2 SLC29A1 BMX SLC17A4 F2RL2 PDE4A
SPTBN2 CACNB3 DAG1 MIP MREG SLC1A2 GRID1 RHCG DISC1 CABP1 ATAD1 CNGA3 OPRM1 SHANK2 NLGN4Y NLGN2 LRP2 PTGS2 ANK3 CDHR2 MYO1D LRRC7 ITPK1 P2RY12 MET
DGKI EPHA7 TGFA SH3YL1 SLC22A1 SORBS2 HSP90AB1 SHPK SLC26A3 SYT7 CAV1 MUC20 EZR MTDH ATF4 COL13A1 PTCH1 EMP2 TTC8 GRM7 ARRB1 ADAM9 BBS2 GRIA2 SYNDIG1
PRKCZ MAPK8IP3 GRIA4 ANXA13 PICALM CXADR SLC2A1 GLRA1 KLHL17 AQP4 SSPN LIN7C SLC4A10 TRPM6 SNTG1 SLC22A8 DNAJA3 PDE6G C5AR2 FGD5 KCNE4 GABRG1 AQP6 DMTN SLC12A6
FLOT2 GRM3 CHRNA3 PROM1 NOX1 SMPD2 PHLPP2 CLN3 CNTFR CD300LG LRFN3 UTRN CDHR5 CDHR1 GABRA4 STXBP2 IFIT5 PALM PDGFRB NLGN3 SLC27A5 DUOX1 CA9 PDXP ROM1
KCNMA1 TENM2 SLC8A2 APC GRIA3 TRPC4 SLC7A5 NOS3 CRIPTO GNAT2 HSP90AA1 KCNC2 MAPRE1 HOMER1 SYNE1 DRD5 LDLRAP1 SHANK1 GABRP FERMT2 GRIN1 MUC1 BEST1 SCNN1B EPHA2
CD9 DHRS3 TACSTD2 SLC22A4 EVC2 PKD1 ADRA2A CFAP126 PEX19 EPHA4 GLRA2 DIAPH1 HIP1R PLEKHO1 CHRNA4 CLDN3 CLDN1 CACNG8 CNNM2 SMO TAS2R43 PTPRO DMD TNIK EPS8L2
SLC29A2 CYBRD1 MSN GPR143 AMN LEPR ARL13B PFKM GRM8 SLC34A3 ERBIN CNKSR2 TMEM231 IGSF5 SLCO1B1 CLCA4 LIN7B SCARB1 PRKCI ABCC2 CBLN1 MGAM LAMP5 OPRD1 CLDN19
GABRA5 FLOT1 PAK1 FGD2 CDH1 KCNC3 IGFBP2 PDPN GABRR2 MUC3A HCK LRRC4B EPS15 PJA2 CTNNA1 DLGAP3 NDRG4 ST14 PATJ AKT2 MTCL1 ROBO2 SHROOM3 GABRA1 KNCN
MINK1 PLA2G4F EHD1 EHD3 KCNQ1 SSTR3 GRIP1 CHRNA2 AHCYL1 KIRREL1 MAPK3 CTNNB1 RHO TWF1 PDE6A SELE TANC1 POPDC1 COMT SYT11 ATP1A2 SH2D5 AIF1L CLASP2 CRB3
CNGA2 S100P CNGA1 SYNJ1 KCNJ16 CYP4F2 TMEM67 NEDD4 DLG1 PLAUR PRKAA1 GABRG3 PIANP IRS1 BBS7 MPZ CNIH2 DENND1A CLDN8 SLC14A1 SLC2A9 KCTD12 RANGRF NIPSNAP1 ANTXR1
ATP2B2 GPHN SLC52A3 AQP1 ARF6 RGS14 TAS2R4 NTRK2 NOD1 CHRNA1 KANK1 SLC30A5 NSG1 CBL PTPRJ JUP CD36 GABRR1 STK26 FRMPD2 UMOD OXTR THEM4 CD46 BBS5
ADGRE2 TMEM17 CHRNG HDAC6 ERBB4 PARD6B GABBR1 DISP1 LRP4 ARRB2 APBB1 PIP5K1C CYP4A11 OCLN FZD9 AIF1 SLC29A4 NPC1L1 SYT1 GABRB2 GUCY2D ATP2B4 SGCE PLD1 SCNN1G
INSR SHROOM4 CLTB CDKL5 ATP6V1B1 LRFN1 LDLR MUSK SLC26A6 RIMS1 GNB1 GNA13 SLC46A1 BSND RAB27B CD34 ANK2 CACNG5 PDE6B CSPG4 GABRB3 ADGRG2 SLC6A20 CAVIN1 CLCA2
ATP8B1 ATP1B2 SPTBN1 PTEN LRFN2 ITLN1 GABRE PEMT TSPEAR SNCAIP TMEM240 TLN1 P2RY6 CADPS2 NDUFS7 SLC6A19 GNGT1 FOSL1 RUSC1 FBXO45 STX3 AKR1A1 ZDHHC17 SHC4 LCP1
ERC1 CHRM5 SLC5A8 TPM1 GOPC EVC KCNA5 TF ANO1 EPS8 KIFAP3 PKHD1
